Relations of Homo sapiens BRAF in MSigDB transcription factor motif sets, through Pathway Commons

BRAF has its expression controlled by ATF2; ATF3; ATF4; CEBPG; CREB1; E2F1; E4F1; ELF1; ESR1; ESRRA; ETS2; FOXC1; FOXD1; FOXF2; FOXL1; FOXO3; JUN; LEF1; MEF2A; MEIS1; PAX3; POU1F1; RFX1; SP1; SPI1.
BRAF has its expression controlled by SREBF1; TBP; TP53.